Organism: Homo sapiens
Source: Enrichr library Rummagene kinases
Set type: gene sets mined from supplementary tables of open-access papers
Resource: https://rummagene.com/

Genes (25):
- PRKCB (protein kinase C beta)
- PRKCG (protein kinase C gamma)
- PTEN (phosphatase and tensin homolog)
- PTK2 (protein tyrosine kinase 2)
- PXN (paxillin)
- RAC1 (Rac family small GTPase 1)
- RAC2 (Rac family small GTPase 2)
- RAC3 (Rac family small GTPase 3)
- RAF1 (Raf-1 proto-oncogene, serine/threonine kinase)
- RAP1A (RAP1A, member of RAS oncogene family)
- RAP1B (RAP1B, member of RAS oncogene family)
- RAP1BL (RAP1B like (pseudogene))
- RAPGEF1 (Rap guanine nucleotide exchange factor 1)
- RASGRF1 (Ras protein specific guanine nucleotide releasing factor 1)
- RELN (reelin)
- RHOA (ras homolog family member A)
- ROCK1 (Rho associated coiled-coil containing protein kinase 1)
- ROCK2 (Rho associated coiled-coil containing protein kinase 2)
- SHC1 (SHC adaptor protein 1)
- SHC2 (SHC adaptor protein 2)
- SHC3 (SHC adaptor protein 3)
- SHC4 (SHC adaptor protein 4)
- SOS1 (SOS Ras/Rac guanine nucleotide exchange factor 1)
- SOS2 (SOS Ras/Rho guanine nucleotide exchange factor 2)
- SPP1 (secreted phosphoprotein 1)

Gene list: PMC8493301-Table 1.docx-0-PRKCA PRKCA
Study: PMC8493301
